GOBP_ERK1_AND_ERK2_CASCADE
Mus musculus, MSigDB 2026.2.Mm, GO biological process

ERK1 and ERK2 cascade

Exact source: GO:0070371

Members (361):
Grk2, Cnksr3, Hmgcr, Prkcz, Tlr4, Calcr, Sirt3, Pdgfc, Ccl3, Cib1, Gpr55, Fgfr2, Chrna7, Adrb3, Nek10, Nodal, Atp1a3, Egfr, Spry1, Cxcl17, Alkal2, Icam1, Fn1, Nod1, Nptn,
Pde8b, Dusp4, Ntsr2, Cxcr4, Cntnap2, Btla, Npsr1, Mc5r, Phb2, Crhr2, Il1a, Npy, Adipoq, Sox9, Ace2, Ntrk1, Vrk3, Ndrg4, Dusp15, Klf4, Ffar4, Cav1, Rapgef2, Fgf8, Gas6,
Arrb2, Eif3a, F2r, Npy5r, Ankrd26, Fermt2, Vegfb, Ece1, Mturn, Pramel7, Chrna9, Dennd2b, Mif, Prkd2, Mfhas1, Dynlt1b, Nf1, Havcr2, Arhgap8, Kdr, Lrp1, Rras, Slamf1, Cavin3, Ccl21a,
Dnajc27, Tlr9, Map2k1, Dab2, Mapk1, Rgs14, Slc30a10, Vegfa, Mapk3, Braf, Dusp1, Trem2, Notch2, Ramp3, Adam17, C1qtnf3, Card9, Neurl3, Iqgap3, Ezr, Itgb1bp1, Gcg, Grin1, Trpv4, Fgb,
Fgf18, Casr, Dlg1, Hesx1, Nlrp6, Ptprc, Fgf10, Cd74, Tbc1d10c, Acta2, Ptpn2, Alkal1, Fgf20, Prmt5, Nrg1, Myc, Synj2bp, Alox15, Dbndd2, Pde8a, Abca7, Fgg, Dusp7, Cflar, Cryba1,
Oxtr, Serpinf2, Ptafr, Fgfbp3, Map2k2, Gpr146, Atf3, Cd4, Fam83d, C3, Esr1, Ceacam1, Garem1, Fga, Dcc, Tff2, Pycard, Sirpa, Il1b, Fgf21, Ccr1l1, C1ql4, Ins2, Errfi1, Tnfrsf11a,
Bmp4, Wnk4, Nampt, Traf7, Gcnt2, Zfp36l2, Iapp, Itgav, Rapgef1, Ccl5, Sema6a, Ngf, Ager, Htr2a, Crkl, Epha4, Nrp1, Ackr3, Tek, Rasgrp1, Spred3, Ptk2b, Nod2, Sstr4, Glipr2,
Atp6v0c, Angpt1, Tirap, Hcrtr1, Chi3l1, Notch1, Spred2, Npnt, Tnip1, Tlr2, Dusp10, Ddr2, Xbp1, Gper1, Chrna10, Ccl21b, C5ar1, Gpbar1, Fgf1, Cd2ap, Fgfr4, Adra1a, Cckbr, Fgf15, L1cam,
Inppl1, Rps6ka6, Gstp1, Ceacam2, Ctsh, Fbln1, Gstp3, Pla2g5, Zdhhc17, Pten, Map3k12, Ripk2, Lyn, Rara, Necab2, Csk, Ywhaz, Dab2ip, Igf1, Spry4, Ccn2, Prxl2c, Il6, Tiam1, Tgfb1,
Hras, Adora2a, Pin1, Mt3, Ros1, Scimp, Tpbg, Pin1rt1, Fgf4, Fgfr3, Jun, Tnfsf11, Tnfrsf14, Lmo3, Ephb2, Gpr75, Ptpn6, Ccl11, Nelfe, Pdgfra, Ephb1, Edn1, Psca, Ranbp9, Wnk2,
Bmp2, Frs2, Fgf23, Clcf1, Cxcr2, Ccl19, Fam3c, Spred1, Ednra, Nqo2, Nlrp12, Ndrg2, Fpr2, Fshr, Shc1, Fbxw7, Itgb3, Cd36, Adcyap1, Camk2d, Pdgfa, Ptprr, Grb10, Phb1, Mir504,
Spry2, Prkca, Nrxn1, Kars1, Gpnmb, Apoe, Emilin1, Ptger4, Gnai2, Ptpn11, Apip, Dusp29, Or2at4, Fpr3, Egf, Dusp3, Hspa12b, Rap1a, Cysltr2, Tnfaip8l3, Btn2a2, Flt4, Pdgfb, Cxcl12, Cd44,
Smad4, Dusp26, Epha2, Fbxo21, Apela, Thpo, Bmper, Marco, Inhba, Map2k7, E130311K13Rik, Nps, Syk, Ptpn1, Htr2c, Ccr1, Rap1b, Nox4, Drd2, Epor, Abl1, P2ry1, Hand2, Esr2, F2rl1,
App, Epo, Dstyk, Dmd, Csf1r, Pdgfd, Epha7, Akap12, Nherf1, Src, Gpr183, Pkhd1, Zfp36l1, Prnp, Mos, Hmgb1, Ccr3, Erbb2, Dusp6, Gstp2, P2ry6, Abl2, Fgf2, Agt, Myh9,
Ccn1, Oprm1, Styx, Ptpn22, Erbb4, Pdgfrb, Arrb1, Sema7a, Htr2b, Lif, Flcn
